Organism: Mus musculus
Source: Mouse Genome Informatics, Mammalian Phenotype annotations of single-gene genotypes

Genes whose perturbation gives this phenotype (17):
- cl: cl/cl
- Col1a1 (collagen, type I, alpha 1): Col1a1<tm1(hs1473-PITX1)Smun>/Col1a1<+> PMID:23022097
- Enpp1 (ectonucleotide pyrophosphatase/phosphodiesterase 1): Enpp1<ttw-Ham>/Enpp1<ttw-Ham> PMID:24770645
- Flnb (filamin, beta): Flnb<Gt(RRF239)Byg>/Flnb<Gt(RRF239)Byg> PMID:17635842; Flnb<Gt(XD076)Byg>/Flnb<Gt(XD076)Byg> PMID:17606870
- Fmn1 (formin 1): Fmn1<ld-TgHD>/Fmn1<ld-TgHD> PMID:2997621
- Foxc1 (forkhead box C1): Foxc1<ch>/Foxc1<ch>
- Gdf5 (growth differentiation factor 5): Gdf5<bp-3J>/Gdf5<bp-3J> PMID:9012517
- Gdf6 (growth differentiation factor 6): Gdf6<tm1Kng>/Gdf6<tm1Kng> PMID:12606286
- Gli3 (GLI-Kruppel family member GLI3): Gli3<Xt>/Gli3<Xt> PMID:6049666
- Hotair (HOX transcript antisense RNA (non-protein coding)): Hotair<tm1.1Hyc>/Hotair<tm1.1Hyc> PMID:24075995
- Hoxa11 (homeobox A11): Hoxa11<tm1Ssp>/Hoxa11<tm1Ssp> PMID:7902826; Hoxa11<tm1Ssp>/Hoxa11<tm1Ssp> PMID:7596412
- Hoxd11 (homeobox D11): Hoxd11<tm1Mrc>/Hoxd11<tm1Mrc> PMID:7596412; Hoxd11<tm1Ipc>/Hoxd11<tm1Ipc> PMID:7816839
- Ihh (Indian hedgehog): Ihh<tm1Amc>/Ihh<tm1Amc> PMID:10465785
- Mirc1: Mirc1<tm1.2Tyj>/Mirc1<tm1.2Tyj> PMID:21892160; Mirc1<tm1.1Aven>/Mirc1<tm1.1Aven> PMID:26029871; Mirc1<tm1.2Tyj>/Mirc1<+> PMID:26029871; 3 more
- Os (oligosyndactylism): Os/Os<+>
- Zeb1 (zinc finger E-box binding homeobox 1): Zeb1<tm2Yhi>/Zeb1<tm2Yhi> PMID:9389660
- Zic2 (zinc finger protein of the cerebellum 2): Zic2<tm1Jaru>/Zic2<tm1Jaru> PMID:10677508

Phenotype: fused carpal bones
anomaly of the nine nodular bones of the joint between the forelimb bones and the front paws/hands resulting in some or all the bones being joined together
Identifier: MP:0008915
Synonyms: carpal bone fusion
Parent terms: is a abnormal carpal bone morphology
